HOXC8 (homeobox C8)
Homo sapiens, ChEA3 tissue library, all tissues

Content: genes co-expressed with the factor in samples of this tissue

Co-expressed genes (300):
HOXC9, KCNK6, RP13-492C18.2, HOXC6, ANKRD20A11P, EMC3-AS1, GOLGB1, FTO, TBC1D8B, NEDD4, MIPOL1, RP11-47I22.4, ESR1, TMEM45A, HOXC4, ANKRD20A5P, TRIM33, PNN, SFT2D2, CCDC170, GOLGA4, USP8, SPPL2A, AP000769.1, SLC35E3,
MED18, BRIP1, ASTN2, SLC22A5, CFAP54, RPAP2, PCSK7, CYSLTR1, BLOC1S6, HMGB1P5, SPINK9, AC026348.1, CEP290, POLR2J3, PACRGL, BRCA2, RPS6KA5, ANKRD18A, LTBR, TOP1, DGKH, SCAND2P, GATD1, ZKSCAN3, AC240274.1,
PNPT1, ANKRD12, FBXO22, KPNA5, NBPF9, PRPF38B, MPV17L, ZBTB7A, C15orf40, TMEM192, CLIP1, IRX3, PEX26, ZBTB8B, YIPF4, TRIP11, RP11-1264N5.1, RP11-631M6.2, WDPCP, EPN1, ZNF556, MYO5C, METTL2B, CDKL5, HOXC5,
TSLIG3C, IHO1, RP11-153I24.5, TMEM150C, RPL7L1, MORC4, TMOD3, TLCD2, ANKLE2, GEMIN6, RBM25, FAM241A, PARD6B, GABPB2, RP11-178C3.6, UTP11, ATXN3, CHST12, PLA2R1, REL, AGO3, NANOGNBP3, SULT1B1, RNF115, RP11-331G2.6,
PLXNA3, EBPL, NOPCHAP1, HSPD1P11, RP11-512F24.1, ATP9B, GPALPP1, ENOSF1, OPA3, LRRC58, UBXN2A, RASGRP3, TRPM7, C5AR2, RP11-804M7.1, ZBTB25, BDP1, RAD50, ZNF26, ZNF793, VPS13B, TBX2, PLIN5, SLC35A3, HERC2P5,
CLN3, ORAI2, SYAP1, SMARCC2, RAD17P1, TMEM212, KMT2A, METTL21A, CHPT1, HERC2P8, DUXAP9, AC004953.1, ANKRD30B, ZFC3H1, DGKE, TCAF2, FAM221A, WBP4, GTF2IRD2, KTN1, CA5A, SRRM1, HOXC10, FRK, SYTL2,
FAM133B, SREK1, ZNF431, ZBTB8A, NBPF1, SRGAP1, SLC9A4, SHISA9, MAVS, FSIP2, TAF8, ZNF283, ZNF791, FAM177A1, THOC2, MAGI3, DCDC1, ZC3H13, ZNF891, CCDC122, ARHGEF35, LRRFIP1P1, SLC25A16, RSKR, LRRC57,
ADAMTSL3, FRMPD1, TNRC18P1, GRAMD4P3, INMT, CHD6, ZNF347, CFLAR, OPHN1, SBF2, ZNF726, ODF2L, ASPM, DNAJC22, DDX51, FAM228B, RPP14, MAPKAPK5, TUBD1, P2RX5-TAX1BP3, ALOX12P2, PCDHA4, GSE1, PATJ, ATAD2,
YIPF6, SPATS2, XRCC2, NCOA3, PCNT, BCL2L15, ZNF445, RP11-419L20.2, MIS18BP1, RPS6KB1, TRIM72, TRIM56, RP11-307A17.2, SLC60A2, AP1M1, GEN1, SLC27A5, P3H1, BICDL2, NMT2, MYO6, ATAD2B, BAZ1A, NAA16, MRPS17P1,
FCF1, LRRFIP1, HERC4, PRR3, SLK, BOD1L1, TTF2, HELB, ATRX, LRCH3, TERB2, RP11-102M11.1, TRIM73, N4BP2L2, C6orf141, PRRC2C, SH2D3A, DMAC2L, MDM4, CCAR1, TMEM266, DNAJC10, RBBP6, GALNT6, CCDC186,
ZNF665, EXOSC6, BRI3BP, EMP2, NMNAT1, CTAGE3P, AACS, SLC2A11, TTC7B, RP11-288C17.1, TPR, RP11-775J23.2, RP11-551L14.4, SPRYD4, RNF223, ZNF500, RGS17P1, BRWD1, DNAJC7, ZNF850, SRSF4, AC008565.1, RP11-814E24.1, OR8B7P, PCNX4,
SRSF11, ECT2, CCDC14, ATP6V0A2, MTFMT, MPLKIP, GATA3, RP13-210D15.8, RILPL1, BBS5, NDUFV3, CNKSR3, LEO1, PABPC4, PTMS, TCF23, WWP1, ZC3H8, HFE, HOXC11, SCAI, ERCC4, EIF5B, MTDH, ABCF1
